Organism: Caenorhabditis elegans
Source: Alliance of Genome Resources disease annotations
Evidence codes: IEA electronic annotation

Associated genes (1):
- dcr-1 (Death-promoting deoxyribonuclease): implicated via orthology, IEA based on DICER1 (Hsa)

Disease: DICER1 syndrome
A syndrome that is characterized by an increased risk of developing pleuropulmonary blastoma, multinodular goiter, ovarian Sertoli-Leydig cell tumors, and/or other types of tumors, and that has material basis in heterozygous mutation in the DICER1 gene on chromosome 14q32. Mutations of the gene encoding the endoribonuclease, Dicer, disrupts the biogenesis and processing of miRNAs with subsequent disruption in control of gene expression.
Identifier: DOID:0081063
Synonyms: Pleuro-pulmonary blastoma familial tumor susceptibility; Pleuro-pulmonary blastoma familial tumor susceptibility syndrome; Pleuropulmonary blastoma familial tumor susceptibility syndrome; PPB familial tumor susceptibility syndrome
Parent terms: is a autosomal dominant disease; is a syndrome; is a pulmonary blastoma
